# single-stranded DNA endonuclease activity

Organism: Aspergillus nidulans FGSC A4
Source: Gene Ontology annotations
Aspect: molecular function
Evidence codes: IBA biological aspect of ancestor; IEA electronic annotation

Catalysis of the hydrolysis of ester linkages within a single-stranded deoxyribonucleic acid molecule by creating internal breaks.

Genes annotated directly (2):
- ANIA_00141 (tRNA (uracil(54)-C(5))-methyltransferase): enables, IEA
- ANIA_00556 (MRX complex nuclease subunit): enables, IBA

Further genes annotated to more specific terms (1):
ANIA_08713

Identifier: GO:0000014
Synonyms: single-stranded DNA endodeoxyribonuclease activity
Parent terms: is a DNA endonuclease activity; is a hydrolase activity, acting on ester bonds
Child terms with annotated genes: 3' overhang single-stranded DNA endonuclease activity (1)
